# Waardenburg syndrome type 3

Organism: Homo sapiens
Source: Rat Genome Database disease ontology annotations
Evidence codes: IAGP association of genotype and phenotype

A Waardenburg syndrome characterized by upper limb anomalies, congenital hearing loss, dystopia canthorum and pigmentation anomalies of eyes, hair, and skin that has material basis in heterozygous or homozygous mutation in the PAX3 gene on chromosome 2q36.

Genes annotated directly (1):
- PAX3 (paired box 3): IAGP from ClinVar; IAGP from OMIM; IAGP from ClinVar PMID:1347148; 4 more

Identifier: DOID:0110949
Synonyms: Klein Waardenburg syndrome; Waardenburg syndrome, type III; Waardenburg syndrome with upper limb anomalies; WS3
Parent terms: is a Waardenburg syndrome
